# autophagosome

Organism: Macaca mulatta
Source: Gene Ontology annotations
Aspect: cellular component
Evidence codes: IBA biological aspect of ancestor; IEA electronic annotation

A double-membrane-bounded compartment that engulfs endogenous cellular material as well as invading microorganisms to target them to the lytic vacuole/lysosome for degradation as part of macroautophagy.

Genes annotated directly (7):
- ATG7 (autophagy related 7): is active in, IEA
- CALCOCO2 (calcium binding and coiled-coil domain 2): located in, IEA | is active in, IBA
- FYCO1 (FYVE and coiled-coil domain autophagy adaptor 1): located in, IEA | is active in, IBA
- IRGQ (immunity related GTPase Q): is active in, IEA
- NBR1 (NBR1 autophagy cargo receptor): is active in, IBA | located in, IEA | colocalizes with, IEA
- TBC1D25 (TBC1 domain family member 25): located in, IEA | is active in, IBA
- TRIM32 (tripartite motif containing 32): is active in, IEA

Genes annotated directly: located in, IEA (49):
UBQLN1 NRBF2 MAPK15 ATP13A2 AMBRA1 WIPI2 MEFV VPS11 OSBPL7 ATG16L1 OPTN VTI1A HTT UBQLN2 PIP4K2B TBC1D17 PIP4K2C GABARAPL1 WDFY3 BECN1 TAX1BP1 TICAM1 ATG4B F7C0Z6 GABARAP
CLN3 UBQLN4 PEG3 STX17 RAB12 TMEM230 PIP4K2A MAP1LC3B SQSTM1 VPS33A AUP1 ATG12 TBC1D5 UVRAG PIK3R4 FTH1 MAP1LC3A ZFYVE1 GABARAPL2 LOC707011 TRIM21 MAP1LC3C F7HI62 LOC702827

Genes annotated directly: is active in, IBA (6):
ATG13, ATG9A, RAB3GAP2, TBC1D12, ULK2, ULK3

Genes annotated directly: is active in, IBA | located in, IEA (12):
- ATG14 (autophagy related 14)
- ATG5 (autophagy related 5)
- ATG9B (autophagy related 9B)
- C9orf72 (C9orf72-SMCR8 complex subunit)
- RAB23 (RAB23, member RAS oncogene family)
- RAB24 (RAB24, member RAS oncogene family)
- RUFY4 (RUN and FYVE domain containing 4)
- STING1 (stimulator of interferon response cGAMP interactor 1)
- TBC1D14 (TBC1 domain family member 14)
- TP53INP1 (tumor protein p53 inducible nuclear protein 1)
- TP53INP2 (tumor protein p53 inducible nuclear protein 2)
- ULK1 (unc-51 like autophagy activating kinase 1)

Further genes annotated to more specific terms (33):
- A0A1D5QK65
- A0A5F8A6J7
- ATP6AP2 (ATPase H+ transporting accessory protein 2)
- CHMP1B (charged multivesicular body protein 1B)
- CHMP2A (charged multivesicular body protein 2A)
- CHMP2B (charged multivesicular body protein 2B)
- CHMP3 (charged multivesicular body protein 3)
- CHMP4A (charged multivesicular body protein 4A)
- CHMP4B (charged multivesicular body protein 4B)
- CHMP4C (charged multivesicular body protein 4C)
- CHMP5 (charged multivesicular body protein 5)
- CHMP6 (charged multivesicular body protein 6)
- CHMP7 (charged multivesicular body protein 7)
- DAPK2 (death associated protein kinase 2)
- ENTPD4 (ectonucleoside triphosphate diphosphohydrolase 4)
- JMY (junction mediating and regulatory protein, p53 cofactor)
- LAMP2 (lysosomal associated membrane protein 2)
- LRRK2 (leucine rich repeat kinase 2)
- PRKD1 (protein kinase D1)
- RAB2A (RAB2A, member RAS oncogene family)
- RAB2B (RAB2B, member RAS oncogene family)
- RAB30 (RAB30, member RAS oncogene family)
- RAB7A (RAB7A, member RAS oncogene family)
- RB1CC1 (RB1 inducible coiled-coil 1)
- RUBCNL (rubicon like autophagy enhancer)
- SH3GLB1 (SH3 domain containing GRB2 like, endophilin B1)
- SNAP29 (synaptosome associated protein 29)
- TECPR1 (tectonin beta-propeller repeat containing 1)
- TM9SF1 (transmembrane 9 superfamily member 1)
- TMEM150B (transmembrane protein 150B)
- WDR81 (WD repeat domain 81)
- WIPI1 (WD repeat domain, phosphoinositide interacting 1)
- YKT6 (YKT6 v-SNARE homolog)

Identifier: GO:0005776
Synonyms: autophagic vacuole
Parent terms: is a vacuole
Child terms with annotated genes: autophagosome membrane (53); autophagosome lumen (1); amphisome (15)
